# Organophosphate Metabolic Process (GO:0019637)

Organism: Homo sapiens
Source: Enrichr library GO Biological Process 2026
Set type: genes annotated to a Gene Ontology biological process
Resource: http://www.geneontology.org/

Genes (86):
ACP6, AGPAT1, AGPAT2, ALDOA, ALDOB, ALDOC, ALOX15B, ANGPTL3, CLN8, CYP2W1, FBP1, G6PC1, G6PC2, G6PC3, G6PD, GCK, GDE1, GFPT1, GFPT2, GPI, GPX4, HK1, HK2, HK3, HKDC1,
INPP4A, INPP4B, INPP5A, INPP5B, INPP5J, IP6K1, IP6K2, IP6K3, IPMK, IPPK, ITPKA, ITPKB, ITPKC, LCAT, LGALS13, LPCAT4, LPL, MINPP1, MOCOS, NUDT14, NUDT5, OCRL, PFKFB1, PFKFB2, PFKFB3,
PFKFB4, PFKL, PFKM, PFKP, PGM2L1, PIP4P1, PLA2G15, PLA2G2A, PLA2G2D, PLA2G2E, PLA2G3, PLA2G4C, PLA2G5, PLAA, PLAAT3, PLAAT4, PLB1, PLCB2, PLCD1, PLEK, PLPP1, PLPP2, PLPP3, PLPP4, PLPP5,
PLPPR1, PLPPR2, PLPPR3, PLPPR4, PLPPR5, PON1, PPIP5K1, PPIP5K2, SYNJ1, THTPA, TIPE3
